Organism: Homo sapiens
Source: KEA3, ARCHS4.coexp library
Content: genes co-expressed with the kinase across public RNA-seq samples

Co-expressed genes (300):
ACACB, ACAP2, ACOX1, ACSL1, ACTN2, ACTR2, ADGB, AFF1, AGL, AHNAK, AHR, AKAP13, AKAP14, ALPK2, ALPK3, AMPD1, ANO6, ANTXR2, APOBEC2, APOL6, ARHGAP10, ARHGEF12, ATM, ATP11B, ATP13A3,
ATP2A2, ATP2B4, ATXN1, BACH1, BIRC6, BLTP1, BTBD1, CAB39, CACNA1S, CASQ1, CASQ2, CAST, CCDC146, CCDC69, CD93, CFAP144, CFAP47, CFAP54, CFLAR, CLIC5, CLIP1, CMYA5, CPD, CPEB2, CR1,
CSPP1, CSRP3, CTNNA3, CTSS, CYBB, CYBRD1, DAW1, DCAF6, DDX17, DDX60L, DENND4C, DES, DICER1, DMD, DMXL1, DMXL2, DNAH11, DNAH6, DNAI4, DNAJC13, DOCK11, DOCK8, DOCK9, DPYD, DYDC2,
DYRK1A, DYSF, ECM2, ECPAS, EFCAB14, EFR3A, EGLN1, EHBP1L1, EIF4E3, ELK4, ENO3, EPS15, ERAP1, ERBIN, ESYT2, FBXL3, FBXO40, FGL2, FHL1, FILIP1, FNDC3B, FOSL2, FOXN3, FYCO1, GASK1B,
GIMAP8, GNS, GPD1L, H4C6, HECTD1, HERC1, HIPK1, HIVEP2, HYDIN, IGF2R, IL13RA1, IL6R, IL6ST, IQGAP1, IRAK3, ITGAV, JAK2, JPH2, KCTD12, KDM7A, KHNYN, KIF13A, KLF13, KLF9, KLHL31,
KLHL41, LAMA2, LDB3, LMOD2, LNPEP, LPP, LRBA, LRP1, LRRC30, LRRC39, LRRK2, LYST, MACF1, MAP3K1, MAP3K19, MAP3K2, MAP3K5, MARF1, MB, MBD2, MBNL1, MCL1, MED13, MED13L, MEF2A,
MEGF9, MPEG1, MTMR10, MTPN, MYBPC1, MYH7, MYL1, MYL11, MYL3, MYO18A, MYO18B, MYOM1, MYOM2, MYOM3, MYOT, MYOZ1, MYOZ2, MYPN, NCF2, NCOA4, NEB, NEBL, NEK11, NEK7, NIBAN1,
NIN, NLRC4, NOTCH2, NRAP, NRSN1, NUFIP2, OBSCN, OGFRL1, OSBPL8, PALM2AKAP2, PCGF5, PCMTD1, PCNX1, PDE4DIP, PDLIM5, PGM5, PICALM, PLCG2, PLN, PLXDC2, PLXNC1, PPEF2, PPM1A, PPP1R12B, PPP1R3A,
PPP1R3C, PPTC7, PRKAR1A, PTBP3, PTPRJ, PTPRM, PYGM, RASSF2, RASSF3, RBM24, RHOQ, RIC1, RNF169, RPS6KA3, RXRA, RYR1, RYR2, SAMD4A, SCAF8, SCN4A, SETD3, SETD7, SETX, SGCD, SH3D19,
SH3GLB1, SLC6A6, SLC8A1, SLK, SLMAP, SMARCA2, SMCHD1, SMCR8, SMG1, SMPX, SMYD1, SNX18, SORBS1, SORL1, SOS2, SP1, SPATS1, SPG11, SPOPL, SPTBN1, SRL, SSH2, STEAP4, STRN, STYXL2,
SVIL, SYNE1, SYNE3, SYNM, SYNPO2, TACC1, TAOK1, TBCEL, TCAP, TCP11L2, TECRL, TET2, TGFBR2, TLN1, TLR1, TLR4, TLR8, TMEM67, TNNC1, TNNI1, TNS1, TRIP12, TTN, TXLNB, TXNIP,
UBR3, UHMK1, UNC45B, USP13, USP24, USP34, UTRN, VPS13A, VPS13C, VPS13D, VWA3A, VWA8, WDFY3, WDR26, WDR49, WIPF1, WNK1, XIRP2, XPO4, YPEL2, ZC3H11A, ZDHHC20, ZNF106, ZNRF2, ZYG11B

Kinase: HIPK3 (homeodomain interacting protein kinase 3)
